Compound: TACA
Species: Homo sapiens
Database: Probes & Drugs

Targets (4):
- BLM (BLM RecQ like helicase): biochemical pActivity 5.05
- GABRR1 (gamma-aminobutyric acid type A receptor subunit rho1): cellular pActivity 6.36
- GABRR2 (gamma-aminobutyric acid type A receptor subunit rho2): cellular pActivity 6.4
- GABRR3 (gamma-aminobutyric acid type A receptor subunit rho3): cellular pActivity 6.22
